# ribonucleoprotein complex assembly (GO:0022618)

Organism: Caenorhabditis elegans
Source: WormEnrichr library Coexpression Predicted GO Biological Process 2018
Set type: genes predicted for the term from their co-expression with genes already linked to it

Genes (59):
bop-1, bud-31, C17G10.1, chin-1, chl-1, csn-5, cyn-13, daf-41, dis-3, dkc-1, dna-2, exo-3, F29A7.6, F52C12.2, F52C12.6, F52C6.3, F53E10.6, gldi-1, gtf-2H4, hcp-4, him-3, him-6, hpl-2, htp-3, ife-1,
kca-1, lpd-6, lpd-7, lsm-1, metl-1, mog-2, mtrf-1L, mut-7, nol-16, nsun-5, nud-1, parn-1, puf-12, rbd-1, rde-4, riok-2, rnf-113, rpc-25, rpl-11.1, rrsr-1, rsp-5, skp-1, snr-2, snr-5, snu-13,
spd-1, such-1, tac-1, top-3A, W09C5.1, xpa-1, Y61A9LA.10, ZK1127.4, ZK1127.5
